Organism: Drosophila melanogaster
Source: FlyBase phenotype annotations (phenotypic class, or the anatomical structure affected)

Genes whose perturbation gives this phenotype (1):
- disco (disconnected): disco<1> PMID:9733070

Phenotype: mesothoracic neuromere
Any neuromere (FBbt:00005140) that is part of some mesothoracic segment (FBbt:00000018).
Identifier: FBbt:00004059
Parent terms: is a thoracic neuromere; part of mesothoracic segment
